# regulation of growth

Organism: Drosophila melanogaster
Source: Gene Ontology annotations
Aspect: biological process
Evidence codes: IEA electronic annotation; IGI genetic interaction; IMP mutant phenotype

Any process that modulates the frequency, rate or extent of the growth of all or part of an organism so that it occurs at its proper speed, either globally or in a specific part of the organism's development.

Genes annotated directly (22):
- acs (arcus): involved in, IMP PMID:15843412
- mop (myopic): involved in, IMP PMID:21571226
- foxo (forkhead box, sub-group O): acts upstream of negative effect, IGI with 14-3-3epsilon PMID:18665908
- N (Notch): involved in, IGI with scrib PMID:14592975; IMP PMID:14592975; IEA
- CadN (Cadherin-N): involved in, IEA
- path (pathetic): involved in, IMP PMID:15843412
- bonsai (bonsai): involved in, IMP PMID:10225996
- 14-3-3epsilon (14-3-3epsilon): involved in, IGI with foxo PMID:18665908
- Smurf (SMAD specific E3 ubiquitin protein ligase): involved in, IGI with RpL36 PMID:17110495; IMP PMID:17110495
- Alk (Anaplastic lymphoma kinase): involved in, IMP PMID:21949657
- shi (shibire): involved in, IMP PMID:20226669
- Lnk (Lnk): involved in, IMP PMID:20417156
- trol (terribly reduced optic lobes): involved in, IEA
- Samuel (SAM-motif ubiquitously expressed punctatedly localized protein): involved in, IMP PMID:17322404
- Lk6 (Lk6 kinase): involved in, IMP PMID:15649359
- Chc (Clathrin heavy chain): involved in, IMP PMID:20226669
- yki (yorkie): involved in, IMP PMID:16949821
- Uba1 (Ubiquitin activating enzyme 1): involved in, IMP PMID:18045837
- Ras85D (Ras oncogene at 85D): involved in, IGI with scrib PMID:14592975; IMP PMID:14592975
- ex (expanded): involved in, IGI with RpL36 PMID:17110495
- slif (slimfast): involved in, IMP PMID:14505573
- ft (fat): involved in, IGI with RpL36 PMID:17110495; IMP PMID:17110495

Further genes annotated to more specific terms (296):
cac, caz, stj, Kat60, Rassf, Tace, trio, Trpml, Ptp61F, drpr, caup, Rox8, Octbeta2R, Syx4, l(2)gl, RNaseZ, Myc, crb, Arp2, mir-289, Ire1, Cip4, Strip, kuz, pix,
mir-ban, Ns1, Cul2, Nos, CycD, brat, Sdc, Ank2, Smox, Nsf2, Lamtor2, pnut, hppy, wap, hid, Lar, Larp4B, Itgbn, Syn2, Liprin-gamma, Src42A, Hipk, dar1, mbc, stan,
sgg, shg, ebi, Tao, Desat1, Cul5, gig, Rae1, Vang, TSG101, sfl, scb, Ilp8, Octbeta1R, spartin, nanos, slo, Wdr24, Fsn, SCCRO3, mir-252, tor, bgcn, mirr, Atg1,
btl, plum, CaMKII, scrib, srl, Mob4, cic, Lkb1, kibra, Hr4, CG10508, ara, usp, kis, Cdc42, wts, Nipped-B, Abp1, Pten, Vav, simj, upd2, Syn1, Src64B, S6k,
HSPC300, dysc, mahj, Actbeta, Sgsf, chico, pcm, Hsc70-3, Mnt, tkv, dlg1, spict, mir-219, sNPF, ago, mRpL12, atl, Tcs5, Orct2, Mad, step, Scm, SCCRO, stau, Egfr,
bif, Rab8, Snx16, Synd, Syp, brk, cmpy, scyl, chrb, PIP4K, Akt, Ilp6, Gbp1, dlp, CASK, RhoGAP92B, sNPF-R, metro, mr, p38b, ewg, mbt, Rabex-5, ssp, Tctp,
ena, Arp3, egr, shot, wnd, dco, unc-104, pico, Torsin, Fak, wbl, RtGEF, alpha-Spec, gt, sl, beta-Spec, Arfip, Rac1, dally, jub, Csk, mnb, RASSF8, gbb, hiw,
ringer, bchs, FarO, Hcf, wit, Ythdf, Hph, sbb, Fmr1, mir-7, Pdk1, dj-1beta, sax, bun, Fbxl7, raptor, Cyp6t3, Nf1, InR, fkh, mir-8, HDAC3, spin, TBPH, Tbce,
lig, pip, sav, Dad, dbo, Xbp1, nmo, Ide, Git, dachs, wg, CG11857, Sec8, pum, CG7423, htl, futsch, cup, Mob2, Cdk5, pk, Pi4KIIIalpha, Trc8, Zyx, dpp,
btsz, Med, JMJD6, CG42638, RagA-B, Schip1, CycG, Ube3a, Eps-15, Thor, Sdr, Pak, puf, bam, WASp, Ubx, PICK1, Lgr3, sima, vito, Syx7, Ilp2, chic, spas, LanA,
hfp, lic, Abl, Cdk4, Liprin-alpha, mTor, Seipin, RhoGAP68F, trbl, Smn, Tl, Tsc1, dsh, fwe, Sin1, Galphao, spz, Sesn, mir-315, Wnt5, SkpA, Patr-1, PIP5K59B, tsl, AMPKalpha,
Pi3K92E, Hr51, ey, tap, mir-958, rictor, Fas2, spidey, Mer, CG9328, mir-9a, fz, veli, Wbp2, nwk, cpb, tai, Rheb, Ac76E, p53, Raf

Identifier: GO:0040008
Parent terms: is a regulation of biological process
Regulates: regulates growth
Child terms with annotated genes: regulation of cell growth (79); cell competition in a multicellular organism (20); regulation of growth rate (3); negative regulation of growth (110); positive regulation of growth (131); regulation of developmental growth (243)
